Spinal Cord Injuries
Homo sapiens, Harmonizome dataset CTD Gene-Disease Associations

disease cluster belonging to disease group neurological (Genetic Association Database)

Link: http://ctdbase.org/detail.go?type=disease&acc=MESH:D013119
Set type: disease
Association: gene-disease associations by manual literature curation
Measurement: association by literature curation

Genes (65):
AQP4 SOD1 CASP3 AKT1S1 HIF1A P2RX7 VEGFA AQP1 MAPK1 ITGAM MMP3 IL4 MAPK3 IL6 ITGB2 FOS CCL2 CXCL8 EDN1 TNF AGT VWF XBP1 IL12A GSK3B
NOS2 JAK1 TIMP1 NOS1 SMAD2 ICAM1 OCLN BCL2 APP MMP9 SREBF1 IL1B TGFB1 CXCL10 MMP2 IL12B FN1 CCL5 LBP SELL IFNG AKT1 CASP9 CYP3A4 CDKN1B
THBD PTGS2 COL1A1 ABCC2 RB1 RELA THRSP TRIM63 CD36 ABCC3 TLR4 STAT1 NPPA IL2 TFRC
